Organism: Macaca mulatta
Source: Gene Ontology annotations
Aspect: biological process
Evidence codes: IEA electronic annotation

Genes annotated directly: involved in, IEA (4):
- MESP1 (mesoderm posterior bHLH transcription factor 1)
- BMP4 (bone morphogenetic protein 4)
- GATA5 (GATA binding protein 5)
- BMP2 (bone morphogenetic protein 2)

GO term: heart induction
The close range interaction between mesoderm and endoderm or ectoderm that causes cells to change their fates and specify the development of the heart.
Identifier: GO:0003129
Parent terms: is a organ induction; is a regulation of heart morphogenesis
Regulates: positively regulates heart field specification
